# ZNF292 (zinc finger protein 292)

Organism: Homo sapiens
Source: ChEA3 tissue library, fibroblast
Content: genes co-expressed with the factor in samples of this tissue

Co-expressed genes (300):
MTCYBP19, RP11-586D5.3, RP11-74B21.1, AC098614.1, RP4-657E11.10, MTND3P25, ST7L, TIPIN, STRADA, AC013262.1, PSMD10P2, GNB5, APOBEC3D, AC024060.1, SLC25A15, TET2, MTCO1P6, HMGB3P20, ARSK, FAM9B, PPM1D, AC009977.1, RP11-1113L8.6, RP5-1063M23.3, DCD,
AMD1P2, ZBTB37, ZNF264, LRIG2, RP11-849F2.10, CTC-281F24.3, NEUROD2, NPM1P40, PHF11, GPATCH2L, RPL29P33, AC079248.1, INTU, SMUG1, PRR34, CH17-125A10.1, RAB11FIP2, DST, KCNB1, SOCS5P3, AC006509.7, MTCO1P18, USP29, MGA, RPS26P56,
MTATP6P2, SH2D3A, RASL10B, RP11-846F4.6, NRM, MYT1L, ZNF280D, ZNF644, VAV1, KMT2A, RP4-604A21.1, KMT2C, C3AR1, BAZ2B, RHBG, FMO9P, CCNT2, PNISR, MTCO1P53, APC, SENP7, AC069542.1, RP3-499B10.3, IKZF3, MTCO2P2,
MAST1, OR1AB1P, KAT6B, RUFY3, RPS24P18, N4BP2L2, GTF2H2C, ITGA2B, SRL, DUOX1, CCDC30, EFCAB5, FAM221A, RP11-58E21.1, SRGAP3, ZBTB35, TBC1D8B, NOPCHAP1, FRRS1L, NF1, SLC19A4P, BIRC6, KCNT1, RP11-359M6.2, ZC3H6,
MIPOL1, IARS2P1, RP11-529J17.3, AC093826.1, CCDC122, NLRP12, AL691477.1, AC004076.7, CEP350, SCOCP1, PCDHA4, AL645728.1, BNIP3P27, RP11-820K3.3, BLOC1S6, ASH1L, RALGAPA1, CLNK, CEACAM22P, Z97634.3, FAM231D, CHD2, WDR7, RGPD5, ATRX,
NIBAN3, GOLGA8M, MRPS31P2, KIAA1328, IGHVII-23-1, LRMDA, KPNA5, CD209, FCRL2, ATAD2B, ZDBF2, DICER1, RP11-791G16.2, ZNF562, HAMP, PLEKHA5, BDP1, BNIP3P28, GPR26, MRPS18C, PACRG, ZNF594, PHF3, IPO4, RP11-420J11.1,
RBM26, AP000769.1, NBPF10, MPRIPP1, TMEM105, CASQ1, SMPD3, CLEC3A, BOD1L1, MBD5, TXK, MGAT4C, RGMA, C2orf81, KLB, AKAP9, HES2, DDI2, HELB, TNRC6B, WDR73, CHD9, EIF3EP2, NAIP, RPS6KA5,
ZNF277, ZNF708, ZNF91, AC005086.2, ZNF587B, ANKRD44, NEDD4, PCDHA9, BMS1P1, RMND5A, BRWD1, CATSPERB, MTCO1P24, CASP10, DYDC1, TMEM45A, CLASP2, RPL12P41, CH17-184J24.1, CEP85L, AGO3, MANSC1, SGK3, ZFP14, CCDC125,
MED13, ACBD6, ARID2, RPL21P122, SFT2D2, TIGD1, SBF2, ZNF670-ZNF695, INGX, PGM2L1, SEPTIN14P8, ALG10B, ZNF577, ZBP1, TLR6, CTB-159G17.3, FRK, NKTR, ZNF587, BPIFB1, MEFV, SCAI, QRSL1, UBAP1L, CYP1A2,
TAOK1, TPR, DAP3P2, REV3L, SPG11, SERPINA10, ANKRD36, ARHGAP42P4, L3MBTL4, ZNF776, ARHGAP28, AP3S2, AC092933.4, ZNF766, EPC1, TCF4, SENP8, C1orf162, ZNF283, SLC60A2, RFPL3S, RP11-454L9.2, MDM4, ATF7IP, ALMS1,
RLF, CCDC28A-AS1, RC3H1, FRG2C, LILRA2, HERC1, KDM5B, PIWIL1, TFF2, SPN, RAD51D, JMJD1C, ITIH4, FAM227A, ZNF793, RP11-81B10.2, SH2D1B, SMIM5, ZNF519, KCNG4, PTBP2, RANBP2, A2ML1, SCAND2P, NCOA1,
CFAP69, SHPRH, KLRD1, MATR3, IFITM9P, ZNF43, ATP13A5, HELZ, OPHN1, PIGR, BRDT, TMC7, MAGEA10, SF3B1, PDE6B, GSTA4, XKR5, TMEM145, POMK, RPAP2, PCDHGA8, SLC36A2, HMGN2P46, CD300LD, PPM1L
